Signature: T CELL RECEPTOR PATHWAY
Species: Homo sapiens
Database: PTMsigDB
Category: NetPath pathway sites

Proteins with sites that go up (21):
- AKT1 (AKT serine/threonine kinase 1): S473 up
- ATF2 (activating transcription factor 2): S90 up; T69 up; T71 up
- CHUK (component of inhibitor of nuclear factor kappa B kinase complex): S180 up
- EIF4EBP1 (eukaryotic translation initiation factor 4E binding protein 1): S65 up
- GSK3B (glycogen synthase kinase 3 beta): S9 up
- JUN (Jun proto-oncogene, AP-1 transcription factor subunit): S73 up
- MAP2K1 (mitogen-activated protein kinase kinase 1): S218 up
- MAP3K7 (mitogen-activated protein kinase kinase kinase 7): T184 up; T187 up
- MAPK1 (mitogen-activated protein kinase 1): T185 up; Y187 up
- MAPK14 (mitogen-activated protein kinase 14): T180 up; Y182 up
- MAPK3 (mitogen-activated protein kinase 3): T202 up; Y204 up
- MEF2C (myocyte enhancer factor 2C): S387 up; T293 up; T300 up
- MTOR (mechanistic target of rapamycin kinase): S2448 up
- NFKBIA (NFKB inhibitor alpha): S32 up
- PARD6A (par-6 family cell polarity regulator alpha): S345 up
- RPS6KA5 (ribosomal protein S6 kinase A5): S360 up; T581 up
- RPS6KB1 (ribosomal protein S6 kinase B1): T390 up
- SMAD2 (SMAD family member 2): S240 up; S465 up; S467 up
- SMAD3 (SMAD family member 3): S208 up; S213 up; S418 up
- TGFBR2 (transforming growth factor beta receptor 2): S213 up; S409 up; S416 up; Y259 up; Y284 up; Y336 up; Y424 up
- TGFBR3 (transforming growth factor beta receptor 3): T843 up

Proteins with sites that go down (1):
- CDC25C (cell division cycle 25C): S216 down

Proteins with sites that go both ways (1):
- CDK1 (cyclin dependent kinase 1): T14 up; T161 up; Y15 down
